Compounds and their targets, Probes & Drugs
Organism: Homo sapiens

PD128959: REN1 (biochemical pActivity 9.22)
PD-134672: REN1 (biochemical pActivity 9.4)
A-65317: REN1 (biochemical pActivity 9.43)
CI-992: REN1 (biochemical pActivity 9.43); CTSD (biochemical pActivity 5.9)
Ro-65-7219: REN1 (biochemical pActivity 9.44)
VTX-378: REN1 (biochemical pActivity 9.5)
PD128345: REN1 (biochemical pActivity 9.52)
MK-8141: REN1 (biochemical pActivity 9.8)
DITEKIREN: REN1 (biochemical pActivity 9.96); PGA (biochemical pActivity 5.17); CTSD (biochemical pActivity 5.2)
PD006254: REN1 (inhibitor)
N-Methyl-N-(Methylbenzyl)Formamide: REN1 (inhibitor)
PD006602: REN1 (inhibitor)
PD007449: REN1 (inhibitor)
PD007627: REN1 (inhibitor)
Isoamyl alcohol: REN1 (inhibitor)
PD059491: REN1 (inhibitor)
ENALKIREN: REN1 (inhibitor; biochemical pActivity 8.64)
ZANKIREN: REN1 (inhibitor; biochemical pActivity 8.96)
IMARIKIREN: REN1 (inhibitor; biochemical pActivity 8.96; drug target)
ALISKIREN: REN1 (inhibitor; biochemical pActivity 9.2; cellular pActivity 9.15; drug target)
VTP-27999: REN1 (inhibitor; biochemical pActivity 9.32)
SPH-3127: REN1 (inhibitor; biochemical pActivity 9.4; cellular pActivity 9.38; drug target)
REMIKIREN: REN1 (inhibitor; biochemical pActivity 9.88)
LYPRESSIN: REP (biochemical pActivity 4.0)
DACLATASVIR: REP (biochemical pActivity 4.0)
ASIATICOSIDE: REP (biochemical pActivity 4.0)
PD231802: REP (biochemical pActivity 4.0)
TENAPANOR: REP (biochemical pActivity 4.0); SLC9A3 (cellular pActivity 8.5)
FERRUGINOL: REP (biochemical pActivity 4.3)
compound 4 [PMID: 33531496]: REP (biochemical pActivity 4.37)
?Z-FA-FMK: REP (biochemical pActivity 4.39)
Aloesin: REP (biochemical pActivity 4.41)
ML188 Analog: REP (biochemical pActivity 4.41); 1A (biochemical pActivity 4.41)
PECTOLINARIN: REP (biochemical pActivity 4.42)
MUT056399: REP (biochemical pActivity 4.42); FABI (biochemical pActivity 7.92)
Aurothioglucose: REP (biochemical pActivity 4.44)
PSI-697: REP (biochemical pActivity 4.44); SELP (inhibitor)
WAY-310472-A: REP (biochemical pActivity 4.46)
REYNOUTRIN: REP (biochemical pActivity 4.5)
Quercetin-3-O-vicianoside: REP (biochemical pActivity 4.5)
